Phenotype: horizontal commissure
Species: Danio rerio
Database: ZFIN single-gene phenotypes, by affected structure or process
Identifier: ZFA:0000520
Parent terms: is a diencephalic white matter
Aspect: zebrafish anatomy

Genes whose perturbation gives this phenotype (1):
- kiss2 (kisspeptin 2): (absent) kiss2<tlv10/tlv10> ZDB-PUB-200530-14
